Organism: Mus musculus
Source: miEAA, GO Annotations mature

microRNAs (2):
mmu-miR-199a-5p mmu-miR-223-3p

microRNA set: negative regulation of autophagy (GO:0010507)
